cardiac muscle hypertrophy in response to stress
Homo sapiens, Gene Ontology annotations

The physiological enlargement or overgrowth of all or part of the heart muscle due to an increase in size (not length) of individual cardiac muscle fibers, without cell division, as a result of a disturbance in organismal or cellular homeostasis.

Identifier: GO:0014898
Parent terms: is a muscle hypertrophy in response to stress; is a cardiac muscle hypertrophy; is a cardiac muscle adaptation
Aspect: biological process
Evidence codes: IDA direct assay; IEA electronic annotation; IMP mutant phenotype; ISS sequence or structural similarity; TAS traceable author statement

Genes annotated directly (6):
- CAMTA2 (calmodulin binding transcription activator 2): acts upstream of or within, IDA PMID:16678093
- HDAC4 (histone deacetylase 4): involved in, TAS PMID:17011572
- INPP5F (inositol polyphosphate-5-phosphatase F): involved in, ISS
- KLF15 (KLF transcription factor 15): involved in, IEA
- SMAD4 (SMAD family member 4): involved in, IEA
- TCAP (titin-cap): involved in, IMP PMID:12507422
